Structure: CA3 pyramidal cell layer
Species: Mus musculus
Database: Alliance of Genome Resources curated wild-type expression
Identifier: EMAPA:36448
Parent terms: part of hippocampus CA3; part of hippocampus pyramidal cell layer
Aspect: anatomical structure

Genes expressed here (97):
- Adgrl1 (adhesion G protein-coupled receptor L1): (TS28, RNA in situ) PMID:38713721
- Adgrl2 (adhesion G protein-coupled receptor L2): (TS28, RNA in situ) PMID:38713721
- Adgrl3 (adhesion G protein-coupled receptor L3): (TS28, RNA in situ) PMID:38713721
- Ank3 (ankyrin 3, epithelial): (TS28, immunohistochemistry) PMID:22763697
- Aplp1 (amyloid beta precursor like protein 1): (TS28, RNA in situ) PMID:10460257
- Arhgap15 (Rho GTPase activating protein 15): (TS28, RNA in situ) PMID:27713499
- Bdnf (brain derived neurotrophic factor): (TS28, RNA in situ) PMID:18760367
- Camk1 (calcium/calmodulin-dependent protein kinase I): (TS28, RNA in situ) PMID:17056143
- Camk1d (calcium/calmodulin-dependent protein kinase ID): (TS28, RNA in situ) PMID:17056143
- Camk1g (calcium/calmodulin-dependent protein kinase I gamma): (TS28, RNA in situ) PMID:17056143
- Ccnd2 (cyclin D2): (TS28, immunohistochemistry) PMID:16627858
- Cd164 (CD164 antigen): (TS28, RNA in situ) PMID:10491205
- Cdh10 (cadherin 10): (TS28, RNA in situ) PMID:22102170
- Cdh11 (cadherin 11): (TS28, RNA in situ) PMID:22102170
- Cdh12 (cadherin 12): (TS28, RNA in situ) PMID:22102170
- Cdh18 (cadherin 18): (TS28, RNA in situ) PMID:22102170
- Cdh19 (cadherin 19, type 2): (TS28, RNA in situ) PMID:22102170
- Cdh20 (cadherin 20): (TS28, RNA in situ) PMID:22102170
- Cdh22 (cadherin 22): (TS28, RNA in situ) PMID:22102170
- Cdh24 (cadherin-like 24): (TS28, RNA in situ) PMID:22102170
- Cdh6 (cadherin 6): (TS28, RNA in situ) PMID:22102170
- Cdh7 (cadherin 7, type 2): (TS28, RNA in situ) PMID:22102170
- Cdh8 (cadherin 8): (TS28, RNA in situ) PMID:22102170
- Cdh9 (cadherin 9): (TS28, RNA in situ) PMID:22102170
- Cdnf (cerebral dopamine neurotrophic factor): (TS28, immunohistochemistry) PMID:17611540
- Cln3 (CLN3 lysosomal/endosomal transmembrane protein, battenin): (TS28, immunohistochemistry) PMID:25303899
- Cln5 (ceroid-lipofuscinosis, neuronal 5): (TS28, immunohistochemistry) PMID:25303899
- Coro1c (coronin, actin binding protein 1C): (TS28, immunohistochemistry) PMID:15813925
- Crybb2 (crystallin, beta B2): (TS28, immunohistochemistry) PMID:18385073
- Ctnnb1 (catenin beta 1): (TS28, immunohistochemistry) PMID:22763697
- Dab1 (disabled 1): (TS28, RNA in situ) PMID:10460257
- Disc1 (disrupted in schizophrenia 1): (TS28, immunohistochemistry) PMID:15381924
- Dixdc1 (DIX domain containing 1): (TS28, RNA in situ) PMID:15857680
- Dscam (DS cell adhesion molecule): (TS28, RNA in situ) PMID:11237714
- Eml4 (echinoderm microtubule associated protein like 4): (TS28, RNA in situ) PMID:17196341
- Epha5 (Eph receptor A5): (TS28, RNA in situ) PMID:9221918
- Fam3c (FAM3 metabolism regulating signaling molecule C): (TS28, immunohistochemistry) PMID:27256505
- Flrt3 (fibronectin leucine rich transmembrane protein 3): (TS28, RNA in situ) PMID:38713721
- Flt3 (FMS-like tyrosine kinase 3): (TS28, RNA in situ) PMID:7917833
- Fzd9 (frizzled class receptor 9): (TS28, immunohistochemistry) PMID:15939089
- Gad1 (glutamate decarboxylase 1): (TS28, RNA in situ) PMID:25322942; (TS28, RNA in situ) PMID:22969705
- Gjc2 (gap junction protein, gamma 2): (TS28, RNA in situ) PMID:11160382
- Grn (granulin): (TS28, knock-in reporter) PMID:20737593; (TS28, immunohistochemistry) PMID:20737593
- Hapln4 (hyaluronan and proteoglycan link protein 4): (TS28, RNA in situ) PMID:14550776
- Hcn1 (hyperpolarization activated cyclic nucleotide gated potassium channel 1): (TS28, immunohistochemistry) PMID:25761792
- Hcn2 (hyperpolarization-activated, cyclic nucleotide-gated K+ 2): (TS28, immunohistochemistry) PMID:25761792
- Hcn4 (hyperpolarization-activated, cyclic nucleotide-gated K+ 4): (TS28, immunohistochemistry) PMID:25761792
- Igsf21 (immunoglobulin superfamily, member 21): (TS28, knock-in reporter) PMID:28864826
- Inka2 (inka box actin regulator 2): (TS28, RNA in situ) PMID:26292052
- Kcnip3 (Kv channel interacting protein 3, calsenilin): (TS28, RNA in situ) PMID:11161465
- Kmt5b (lysine methyltransferase 5B): (TS28, RNA in situ) PMID:36897941
- Lnx1 (ligand of numb-protein X 1): (TS28, RNA in situ) PMID:11922143
- Lrrk2 (leucine-rich repeat kinase 2): (TS28, RNA in situ) PMID:23675505; (TS28, RNA in situ) PMID:20403420
- Lrrtm1 (leucine rich repeat transmembrane neuronal 1): (TS28, RNA in situ) PMID:12676565
- Lrrtm2 (leucine rich repeat transmembrane neuronal 2): (TS28, RNA in situ) PMID:12676565
- Lrrtm4 (leucine rich repeat transmembrane neuronal 4): (TS28, RNA in situ) PMID:12676565
- Mapk8ip3 (mitogen-activated protein kinase 8 interacting protein 3): (TS28, RNA in situ) PMID:11274738
- Mef2a (myocyte enhancer factor 2A): (TS28, immunohistochemistry) PMID:9013788
- Mef2d (myocyte enhancer factor 2D): (TS28, RNA in situ) PMID:8614558
- Mpp4 (membrane protein, palmitoylated 4 (MAGUK p55 subfamily member 4)): (TS28, RNA in situ) PMID:12127943
- Nfia (nuclear factor I/A): (TS28, immunohistochemistry) PMID:18335562
- Nme1 (NME/NM23 nucleoside diphosphate kinase 1): (TS28, RNA in situ) PMID:17033939
- Npy2r (neuropeptide Y receptor Y2): (TS28, RNA in situ) PMID:9722158
- Nrp2 (neuropilin 2): (TS28, RNA in situ) PMID:10707970
- Nwd1 (NACHT and WD repeat domain containing 1): (TS28, immunohistochemistry) PMID:30004576
- Pcdhb: (TS28, RNA in situ) PMID:22969705
- Pcdhb15 (protocadherin beta 15): (TS28, RNA in situ) PMID:22969705
- Pcdhb16 (protocadherin beta 16): (TS28, RNA in situ) PMID:22969705
- Pcdhb19 (protocadherin beta 19): (TS28, RNA in situ) PMID:22969705
- Pcdhb22 (protocadherin beta 22): (TS28, RNA in situ) PMID:22969705
- Pcdhb3 (protocadherin beta 3): (TS28, RNA in situ) PMID:22969705
- Pde11a (phosphodiesterase 11A): (TS28, immunohistochemistry) PMID:33127481
- Pdgfa (platelet derived growth factor, alpha): (TS28, RNA in situ) PMID:1986867
- Plp1 (proteolipid protein (myelin) 1): (TS28, immunohistochemistry) PMID:12966208
- Pnck (pregnancy upregulated non-ubiquitously expressed CaM kinase): (TS28, RNA in situ) PMID:17056143
- Pou2f2 (POU domain, class 2, transcription factor 2): (TS28, RNA in situ) PMID:1550677
- Ppt1 (palmitoyl-protein thioesterase 1): (TS28, RNA in situ) PMID:10611498
- Prkar2a (protein kinase, cAMP dependent regulatory, type II alpha): (TS28, RNA in situ) PMID:2619996
- Prmt8 (protein arginine N-methyltransferase 8): (TS28, RNA in situ) PMID:17512914
- Prune1 (prune exopolyphosphatase): (TS28, RNA in situ) PMID:17033939
- Pvalb (parvalbumin): (TS28, immunohistochemistry) PMID:25761792
- Rbfox3 (RNA binding protein, fox-1 homolog (C. elegans) 3): (TS28, immunohistochemistry) PMID:27713499; (TS28, immunohistochemistry) PMID:18762024
- Scg5 (secretogranin V): (TS28, RNA in situ) PMID:7824189
- Sebox (SEBOX homeobox): (TS28, RNA in situ) PMID:10922053
- Slc12a5 (solute carrier family 12, member 5): (TS28, RNA in situ) PMID:14648690
- Slc32a1 (solute carrier family 32 (GABA vesicular transporter), member 1): (TS28, immunohistochemistry) PMID:27713499
- Sybu (syntabulin (syntaxin-interacting)): (TS28, RNA in situ) PMID:16750881; (TS28, immunohistochemistry) PMID:16750881
- Tcf12 (transcription factor 12): (TS28, RNA in situ) PMID:10548422
- Tenm1 (teneurin transmembrane protein 1): (TS28, RNA in situ) PMID:38713721
- Tenm2 (teneurin transmembrane protein 2): (TS28, RNA in situ) PMID:38713721
- Tenm3 (teneurin transmembrane protein 3): (TS28, RNA in situ) PMID:38713721
- Tenm4 (teneurin transmembrane protein 4): (TS28, RNA in situ) PMID:38713721
- Tnfrsf17 (tumor necrosis factor receptor superfamily, member 17): (TS28, immunohistochemistry) PMID:24444792
- Tnfsf13 (tumor necrosis factor (ligand) superfamily, member 13): (TS28, immunohistochemistry) PMID:24444792
- Tpp1 (tripeptidyl peptidase I): (TS28, immunohistochemistry) PMID:25303899
- Trerf1 (transcriptional regulating factor 1): (TS28, RNA in situ) PMID:12556907
- Trim2 (tripartite motif-containing 2): (TS28, RNA in situ) PMID:18687884
